Relations of Homo sapiens GOLGA1 in curated interaction databases, through Pathway Commons

GOLGA1 interacts with AFTPH (BioGRID) [PMID 34079125]; AHNAK2 (BioGRID) [PMID 34079125]; ALMS1 (BioGRID) [PMID 34079125]; ANKHD1 (BioGRID) [PMID 34079125]; ANKRD26 (BioGRID) [PMID 34079125]; ANKRD28 (BioGRID) [PMID 34079125]; ANKRD52 (BioGRID) [PMID 34079125]; AP1AR (BioGRID) [PMID 34079125]; AP4E1 (BioGRID) [PMID 34079125]; APC (BioGRID) [PMID 34079125]; ARFGAP2 (BioGRID) [PMID 34079125]; ARFGEF3 (BioGRID) [PMID 34079125]; ARHGAP29 (BioGRID) [PMID 34079125]; ARHGAP35 (BioGRID) [PMID 34079125]; ARL1 (BioGRID/HPRD) [PMID 12972563]; ASCC3 (BioGRID) [PMID 34079125]; ATF4 (IntAct/BioGRID) [PMID 25416956, 32296183]; ATG2B (BioGRID) [PMID 34079125]; ATP6V1B2 (BioGRID) [PMID 34079125]; ATP7B (BioGRID) [PMID 34079125]; ATXN10 (BioGRID) [PMID 16498633]; BAG6 (IntAct/BioGRID) [PMID 26496610]; BIRC6 (BioGRID) [PMID 34079125]; BLTP3A (BioGRID) [PMID 34079125]; BLTP3B (BioGRID) [PMID 34079125].
GOLGA1 interacts with CCDC138 (BioGRID) [PMID 34079125]; CCDC18 (BioGRID) [PMID 34079125]; CCP110 (BioGRID) [PMID 34079125]; CCSER2 (BioGRID) [PMID 34079125]; CEP131 (BioGRID) [PMID 34079125]; CEP152 (BioGRID) [PMID 34079125]; CEP170B (BioGRID) [PMID 34079125]; CEP192 (BioGRID) [PMID 34079125]; CEP350 (BioGRID) [PMID 34079125]; CEP43 (BioGRID) [PMID 34079125]; CEP55 (BioGRID) [PMID 34079125]; CEP57L1 (IntAct/BioGRID) [PMID 25416956]; CEP97 (BioGRID) [PMID 34079125]; CLMN (BioGRID) [PMID 34079125]; COG1 (BioGRID) [PMID 34079125]; COG3 (BioGRID) [PMID 34079125]; CPD (BioGRID) [PMID 34079125]; CRYBG3 (BioGRID) [PMID 34079125]; CSPP1 (BioGRID) [PMID 34079125]; DENND4C (BioGRID) [PMID 34079125]; DIAPH3 (BioGRID) [PMID 34079125]; DICER1 (BioGRID) [PMID 34079125]; DLG5 (BioGRID) [PMID 34079125]; DMXL1 (BioGRID) [PMID 34079125]; DNMBP (BioGRID) [PMID 34079125].
GOLGA1 interacts with DSG2 (BioGRID) [PMID 34079125]; DST (BioGRID) [PMID 34079125]; DVL2 (BioGRID) [PMID 34079125]; DVL3 (BioGRID) [PMID 34079125]; EDC3 (BioGRID) [PMID 34079125]; EFHC2 (IntAct/BioGRID) [PMID 32296183]; ENTR1 (BioGRID) [PMID 34079125]; ERC1 (BioGRID) [PMID 34079125]; ERCC6L (BioGRID) [PMID 34079125]; EXOC4 (IntAct/BioGRID) [PMID 32296183]; FAM107B (BioGRID) [PMID 34079125]; FAM91A1 (BioGRID) [PMID 34079125]; GAPVD1 (BioGRID) [PMID 34079125]; GBF1 (BioGRID) [PMID 34079125]; GCC1 (BioGRID) [PMID 34079125]; GCC2 (BioGRID) [PMID 34079125]; GOLGA3 (BioGRID) [PMID 34079125]; GOLGA4 (BioGRID) [PMID 34079125]; GOLGA5 (BioGRID) [PMID 34079125]; GOLGB1 (BioGRID) [PMID 34079125]; HSF2BP (IntAct/BioGRID) [PMID 32296183]; IFT74 (BioGRID) [PMID 34079125]; IGF2R (BioGRID) [PMID 34079125]; ITFG1 (BioGRID) [PMID 25437307]; JMY (BioGRID) [PMID 34079125].
GOLGA1 interacts with KIAA0319L (BioGRID) [PMID 34079125]; KIAA0753 (BioGRID) [PMID 34079125]; KIAA1328 (IntAct/BioGRID) [PMID 32296183]; KIAA1671 (BioGRID) [PMID 34079125]; KIFC3 (IntAct/BioGRID) [PMID 32296183]; KRT27 (IntAct/BioGRID) [PMID 32296183]; LTV1 (BioGRID) [PMID 34079125]; LZTR1 (BioGRID) [PMID 30481304]; LZTS1 (IntAct/BioGRID) [PMID 32296183]; MACF1 (BioGRID) [PMID 34079125]; MAPRE1 (BioGRID) [PMID 34079125]; MON2 (BioGRID) [PMID 34079125]; MPHOSPH9 (BioGRID) [PMID 34079125]; MTUS1 (BioGRID) [PMID 34079125]; NAV1 (BioGRID) [PMID 34079125]; NBR1 (BioGRID) [PMID 34079125]; NCOA7 (BioGRID) [PMID 34079125]; OCRL (IntAct) [PMID 21971085]; OFD1 (BioGRID) [PMID 34079125]; OSBPL11 (BioGRID) [PMID 34079125]; PASK (BioGRID) [PMID 34079125]; PCM1 (BioGRID) [PMID 34079125]; PCNA (IntAct/BioGRID) [PMID 26496610]; PCNT (BioGRID) [PMID 34079125]; PDCL2 (BioGRID) [PMID 25416956, 32296183].
GOLGA1 interacts with PDXDC1 (BioGRID) [PMID 34079125]; PEAK1 (BioGRID) [PMID 34079125]; PEX5 (BioGRID) [PMID 34079125]; PIBF1 (BioGRID) [PMID 34079125]; PLEKHG1 (BioGRID) [PMID 34079125]; PPP1R13B (IntAct/BioGRID) [PMID 32296183]; PPP1R37 (BioGRID) [PMID 34079125]; PPP1R9B (BioGRID) [PMID 34079125]; PPP6R1 (BioGRID) [PMID 34079125]; PRKAR1B (IntAct/BioGRID) [PMID 32296183]; PTPN13 (BioGRID) [PMID 34079125]; R3HCC1L (BioGRID) [PMID 34079125]; RAB3GAP1 (BioGRID) [PMID 34079125]; RAB6A (BioGRID/HPRD) [PMID 10209123]; RAPGEF6 (BioGRID) [PMID 34079125]; RET (BioGRID) [PMID 34079125]; RGPD1 (BioGRID) [PMID 34079125]; RGPD2 (BioGRID) [PMID 34079125]; RIGI (BioGRID) [PMID 32513696]; RPAP1 (BioGRID) [PMID 34079125]; RUFY1 (BioGRID) [PMID 34079125]; SCAMP1 (BioGRID) [PMID 34079125]; SCAP (BioGRID) [PMID 32322062]; SCYL3 (BioGRID) [PMID 34079125]; SEC16A (BioGRID) [PMID 34079125].
GOLGA1 interacts with SLAIN1 (IntAct/BioGRID) [PMID 32296183]; SLAIN2 (BioGRID) [PMID 34079125]; SLC38A2 (BioGRID) [PMID 34079125]; SLC6A15 (BioGRID) [PMID 34079125]; SMCR8 (BioGRID) [PMID 34079125]; SMG7 (BioGRID) [PMID 34079125]; SQSTM1 (BioGRID) [PMID 34079125]; SSX2IP (BioGRID) [PMID 34079125]; STK3 (BioGRID) [PMID 34079125]; STRN (BioGRID) [PMID 34079125]; STRN4 (BioGRID) [PMID 34079125]; SUMO1 (BioGRID) [PMID 34079125]; SVIP (BioGRID) [PMID 17872946]; SYCE1 (BioGRID) [PMID 33961781]; TAF1 (BIND) [PMID 12808131]; TANC1 (BioGRID) [PMID 34079125]; TBC1D23 (BioGRID) [PMID 34079125]; TCHP (BioGRID) [PMID 34079125]; TDP1 (BioGRID) [PMID 26344197]; TFIP11 (IntAct/BioGRID) [PMID 25416956, 32296183]; TINF2 (IntAct/BioGRID) [PMID 26496610]; TJAP1 (BioGRID) [PMID 34079125]; TMEM87A (BioGRID) [PMID 34079125]; TMF1 (BioGRID) [PMID 34079125]; TNKS1BP1 (BioGRID) [PMID 34079125].
GOLGA1 interacts with TP53BP2 (BioGRID) [PMID 32296183]; TRIM25 (BioGRID) [PMID 29117863]; TRIM67 (BioGRID) [PMID 36215168]; TTC28 (BioGRID) [PMID 34079125]; TTF2 (BioGRID) [PMID 34079125]; UBA5 (IntAct/BioGRID) [PMID 26496610]; UBE2I (BioGRID) [PMID 32296183]; UBIAD1 (BioGRID) [PMID 34079125]; UBR4 (BioGRID) [PMID 34079125]; UNK (BioGRID) [PMID 34079125]; USP24 (BioGRID) [PMID 34079125]; VAMP2 (BioGRID) [PMID 34079125]; VAMP4 (BioGRID) [PMID 34079125]; VIRMA (BioGRID) [PMID 29507755]; VPS45 (BioGRID) [PMID 34079125]; VPS52 (IntAct/BioGRID) [PMID 25416956, 32296183]; VPS54 (BioGRID) [PMID 34079125]; WASHC2A (BioGRID) [PMID 34079125]; WASHC2C (BioGRID) [PMID 34079125]; WDR11 (BioGRID) [PMID 34079125]; WHAMMP3 (BioGRID) [PMID 33961781]; WRAP73 (BioGRID) [PMID 34079125]; ZC2HC1C (IntAct/BioGRID) [PMID 32296183]; ZDBF2 (BioGRID) [PMID 34079125]; ZNF774 (IntAct/BioGRID) [PMID 32296183].
GOLGA1 interacts with ZRANB1 (BioGRID) [PMID 35944360].